Gene set: TEF-1 (part 4 of 4)
Species: Homo sapiens
Database: Harmonizome dataset MotifMap Predicted Transcription Factor Targets
Description: TEA domain family member 1 (SV40 transcriptional enhancer factor). This gene encodes a ubiquitous transcriptional enhancer factor that is a member of the TEA/ATTS domain family. This protein directs the transactivation of a wide variety of genes and, in placental cells, also acts as a transcriptional repressor. Mutations in this gene cause Sveinsson's chorioretinal atrophy. Additional transcript variants have been described but their full-length natures have not been experimentally verified. [provided by RefSeq, May 2010] (NCBI Entrez Gene Database, 7003)
Set type: transcription factor
Association: target gene-transcription factor associations predicted using known transcription factor binding site motifs
Measurement: association by computational motif search

Genes, continued:
MOB1B MOB2 MOB3C MOB4 MOBP MOCOS MOCS2 MOCS3 MOG MOGAT1 MOGS MOK MON1A MON1B MON2 MORC2 MORC3 MORC4 MORF4L1 MORF4L2-AS1 MORN1 MORN3 MORN4 MOS MOSMO
MOSPD1 MOSPD2 MOSPD3 MOV10 MOV10L1 MOXD1 MOXD2P MPC1 MPC1L MPDU1 MPDZ MPG MPHOSPH6 MPHOSPH8 MPI MPIG6B MPL MPLKIP MPO MPP1 MPP2 MPP3 MPP4 MPP7 MPPE1
MPPED1 MPPED2 MPRIP MPV17L2 MPZL1 MPZL2 MPZL3 MR1 MRAP MRAP2 MRAS MRC1 MRC2 MREG MRFAP1L1 MRGPRF MRLN MRM1 MRM2 MRO MROH1 MROH2B MROH5 MROH6 MROH7
MROH8 MROH9 MRPL10 MRPL12 MRPL13 MRPL14 MRPL15 MRPL16 MRPL2 MRPL22 MRPL23-AS1 MRPL24 MRPL27 MRPL28 MRPL30 MRPL32 MRPL33 MRPL35 MRPL37 MRPL39 MRPL40 MRPL42 MRPL44 MRPL45 MRPL46
MRPL47 MRPL49 MRPL50 MRPL53 MRPL58 MRPL9 MRPS15 MRPS16 MRPS17 MRPS18A MRPS18B MRPS18C MRPS22 MRPS27 MRPS30 MRPS33 MRPS6 MRPS7 MRRF MRS2 MRTFB MRTO4 MS4A1 MS4A12 MS4A2
MS4A3 MS4A4A MS4A4E MS4A5 MS4A8 MSANTD1 MSANTD2 MSANTD3 MSANTD3-TMEFF1 MSANTD4 MSC MSGN1 MSH2 MSH3 MSH4 MSH5-SAPCD1 MSH6 MSI2 MSL1 MSL2 MSL3 MSLN MSMB MSMO1 MSMP
MSN MSRA MSRB2 MSRB3 MSS51 MST1 MST1R MSX1 MSX2 MSX2P1 MT-TA MT1A MT1B MT1F MT1G MT1H MT1HL1 MT1L MT1M MT1X MT2A MT4 MTA2 MTA3 MTAP
MTARC1 MTBP MTCH1 MTCP1 MTDH MTF2 MTFP1 MTFR1 MTFR1L MTFR2 MTG1 MTHFD1 MTHFD1L MTHFD2 MTHFD2L MTHFR MTHFSD MTIF2 MTIF3 MTLN MTMR1 MTMR10 MTMR11 MTMR12 MTMR14
MTMR2 MTMR3 MTMR4 MTMR6 MTMR7 MTMR8 MTMR9 MTNAP1 MTNR1A MTNR1B MTO1 MTOR-AS1 MTPAP MTR MTRF1 MTRFR MTRR MTSS1 MTSS2 MTTP MTUS1 MTUS2 MTUS2-AS1 MTX1 MTX2
MTX3 MUC1 MUC12 MUC15 MUC19 MUC2 MUC20 MUC21 MUC3A MUC3B MUC4 MUC5AC MUC7 MUCL1 MUL1 MUM1 MUS81 MUSK MUSTN1 MUTYH MVB12B MVD MVP MX2 MXD1
MXD4 MXI1 MXRA7 MXRA8 MYADM MYADML2 MYB MYBL2 MYBPC1 MYBPC2 MYBPC3 MYBPHL MYC MYCBP2 MYCBP2-AS1 MYCN MYCNOS MYCT1 MYD88 MYEF2 MYEOV MYF5 MYF6 MYG1 MYH1
MYH10 MYH11 MYH13 MYH14 MYH2 MYH3 MYH4 MYH6 MYH7 MYH7B MYH8 MYH9 MYL1 MYL10 MYL11 MYL12A MYL12B MYL2 MYL3 MYL4 MYL5 MYL6B MYL7 MYL9 MYLIP
MYLK MYLK-AS1 MYLK2 MYLK4 MYNN MYO15A MYO15B MYO16 MYO16-AS1 MYO18A MYO18B MYO19 MYO1A MYO1B MYO1C MYO1D MYO1E MYO1F MYO1G MYO3B MYO5A MYO5B MYO5C MYO6 MYO7A
MYO7B MYO9A MYO9B MYOCD MYOF MYOG MYOM1 MYOM2 MYOM3 MYOT MYOZ1 MYOZ2 MYPN MYRF MYSM1 MYT1 MYT1L MYZAP MZF1 MZT2B N4BP1 N4BP2 N4BP2L1 N4BP2L2 N4BP3
NAA15 NAA16 NAA20 NAA30 NAA38 NAA40 NAA60 NAA80 NAAA NAALAD2 NAALADL1 NAALADL2 NAALADL2-AS3 NAB1 NAB2 NABP1 NABP2 NACA NACA4P NACAD NACC1 NACC2 NADK NADSYN1 NAE1
NAF1 NAGK NAGS NALCN NALCN-AS1 NALF1 NAMA NAMPT NANOG NANOGP1 NANOS1 NANOS2 NANS NAP1L1 NAP1L4 NAP1L5 NAP1L6P NAPA NAPA-AS1 NAPB NAPSA NAPSB NARF NARS1 NARS2
NASP NAT1 NAT10 NAT16 NAT8 NAT8B NAT9 NAV1 NAV2 NAV2-AS4 NAV2-AS5 NAV3 NAXD NBAS NBEA NBEAL1 NBEAL2 NBL1 NBPF10 NBR1 NBR2 NCAM1 NCAM2 NCAN NCAPD3
NCAPH NCBP1 NCBP2 NCBP2AS2 NCBP3 NCDN NCEH1 NCF2 NCK1 NCK2 NCKAP1 NCKAP1L NCKAP5 NCKAP5L NCKIPSD NCLN NCMAP NCOA1 NCOA2 NCOA3 NCOA4 NCOA6 NCOA7 NCOR1 NCOR2
NCR1 NCRUPAR NCS1 NCSTN NDC1 NDC80 NDFIP1 NDFIP2 NDFIP2-AS1 NDNF NDP NDRG2 NDRG4 NDST1 NDST2 NDST3 NDST4 NDUFA1 NDUFA10 NDUFA11 NDUFA12 NDUFA13 NDUFA2 NDUFA5 NDUFA7
NDUFA8 NDUFA9 NDUFAB1 NDUFAF2 NDUFAF4 NDUFAF5 NDUFAF7 NDUFAF8 NDUFB11 NDUFB2 NDUFB4 NDUFB7 NDUFB8 NDUFS2 NDUFS3 NDUFS4 NDUFS6 NDUFS8 NDUFV1 NDUFV1-DT NDUFV2 NEAT1 NEB NEBL NEBL-AS1
NECAB1 NECAB2 NECAB3 NECAP2 NECTIN1 NECTIN2 NECTIN3 NEDD1 NEDD4 NEDD4L NEDD8 NEDD9 NEFL NEFM NEIL2 NEK1 NEK10 NEK11 NEK2 NEK3 NEK6 NEK7 NEK8 NELFCD NELFE
NELL1 NELL2 NEMF NEO1 NES NET1 NETO1 NEU2 NEURL1B NEURL3 NEURL4 NEUROD1 NEUROD2 NEUROD4 NEUROG1 NEUROG2 NEUROG3 NEXN NF1 NF2 NFAM1 NFASC NFAT5 NFATC2 NFATC2IP
NFATC3 NFATC4 NFE2 NFE2L1 NFE2L2 NFIA NFIB NFIC NFIL3 NFIX NFKB1 NFKB2 NFKBIA NFKBIB NFKBID NFKBIL1 NFKBIZ NFRKB NFS1 NFX1 NFYA NFYB NFYC NGDN NGEF
NGF NGFR NHEJ1 NHLH1 NHLH2 NHLRC1 NHLRC2 NHLRC4 NHP2 NHS NHSL1 NHSL2 NHSL3 NIBAN1 NICOL1 NID1 NID2 NIF3L1 NIN NINJ2 NINL NIP7 NIPAL1 NIPAL2 NIPAL3
NIPAL4 NIPBL NIPSNAP1 NIPSNAP3A NIPSNAP3B NISCH NIT1 NIT2 NKAIN1 NKAIN2 NKAIN3 NKAPD1 NKD1 NKG7 NKIRAS1 NKIRAS2 NKTR NKX1-2 NKX2-1 NKX2-3 NKX2-4 NKX2-5 NKX6-3 NLE1 NLGN1
NLGN2 NLGN3 NLK NLN NLRC4 NLRC5 NLRP1 NLRP14 NLRP3 NLRP4 NLRP6 NLRX1 NMB NME2 NME6 NME7 NME9 NMI NMNAT1 NMNAT2 NMNAT3 NMRAL2P NMRK2 NMT1 NMU
NMUR2 NNAT NNMT NNT NOBOX NOC2L NOC3L NOC4L NOCT NOD1 NOD2 NODAL NOL10 NOL12 NOL3 NOL4 NOL7 NOL8 NOLC1 NOM1 NOMO2 NOMO3 NONO NOP10 NOP14
NOP16 NOP2 NOP53 NOP56 NOP58 NOP9 NOPCHAP1 NORAD NOS1AP NOS2 NOSIP NOSTRIN NOTCH2 NOTCH2NLA NOTCH3 NOTCH4 NOVA2 NOX3 NOX4 NOX5 NOXA1 NOXRED1 NPAS1 NPAS2 NPAS3
NPAS4 NPC1 NPC1L1 NPEPL1 NPEPPS NPFF NPFFR2 NPHP1 NPHP3-ACAD11 NPHP4 NPHS2 NPL NPM3 NPPA NPPB NPPC NPR1 NPR2 NPR3 NPRL3 NPS NPSR1-AS1 NPTX1 NPTX2 NPTXR
NPVF NPW NPY1R NPY2R NPY4R NPY6RP NQO2 NR0B2 NR1H2 NR1H3 NR1H4 NR1I2 NR1I3 NR2C1 NR2C2 NR2C2AP NR2E1 NR2E3 NR2F1 NR2F1-AS1 NR2F2 NR2F2-AS1 NR4A1 NR4A2 NR4A3
NR5A2 NRAD1 NRADDP NRAS NRBF2 NRBP1 NRBP2 NRDC NREP NREP-AS1 NRF1 NRG1 NRG1-IT3 NRG3 NRGN NRK NRM NRN1 NRN1L NRON NRP1 NRP2 NRSN2 NRXN1 NRXN2
NRXN3 NSA2 NSD1 NSDHL NSF NSFP1 NSG1 NSG2 NSMCE3 NSMCE4A NSRP1 NSUN2 NSUN3 NSUN7 NT5C NT5C1A NT5C1B NT5C1B-RDH14 NT5C3A NT5C3B NT5DC1 NT5DC2 NT5DC3 NT5DC4 NT5E
NT5M NTAN1 NTF3 NTF4 NTM NTMT1 NTN1 NTN3 NTN4 NTN5 NTNG1 NTNG2 NTPCR NTRK1 NTRK2 NTRK3 NTRK3-AS1 NTS NTSR1 NTSR2 NUAK1 NUAK2 NUB1 NUBP1 NUBP2
NUBPL NUCB1 NUCB2 NUCKS1 NUCLEOLIN NUDC NUDCD1 NUDT10 NUDT11 NUDT12 NUDT13 NUDT15 NUDT16 NUDT16L1 NUDT17 NUDT19 NUDT22 NUDT4 NUDT5 NUDT6 NUDT7 NUF2 NUMA1 NUMB NUP155
NUP160 NUP188 NUP205 NUP210 NUP214 NUP35 NUP37 NUP42 NUP54 NUP58 NUP62 NUP85 NUP88 NUP93 NUP98 NUPR1 NUS1 NUTM1 NVL NXF1 NXF3 NXF4 NXNL2 NXPE1 NXPE3
NXPH1 NXPH3 NXPH4 NXT1 NXT2 NYAP1 NYAP2 NYNRIN NYX OACYLP OAF OARD1 OAT OAZ2 OAZ3 OBP2A OBSCN OBSL1 OC90 OCA2 OCIAD2 OCLN OCM OCRL ODAD2
ODAD3 ODAM ODAPH ODC1 ODF1 ODF2 ODF2L ODF4 ODR4 OFCC1 OFD1 OGA OGDH OGDHL OGFOD2 OGFRL1 OGG1 OGT OIP5-AS1 OLA1 OLFM1 OLFM4 OLFML1 OLFML2A OLFML2B
OLFML3 OLIG1 OMA1 OMP ONECUT1 ONECUT3 OOEP OPA1 OPA3 OPALIN OPCML OPHN1 OPN1LW OPN1SW OPN3 OPN4 OPN5 OPRD1 OPRK1 OPRL1 OPRM1 OPTC OPTN OR10A5 OR10A7
OR10AD1 OR10AG1 OR10D3 OR10G4 OR10G9 OR10H1 OR10J1 OR10J3 OR10K1 OR10K2 OR10Q1 OR10S1 OR10T2 OR10V2P OR10X1 OR10Z1 OR13C2 OR13C3 OR13C5 OR13C9 OR13F1 OR13J1 OR1A1 OR1A2 OR1B1
OR1D4 OR1D5 OR1E2 OR1F1 OR1F2P OR1G1 OR1J4 OR1K1 OR1L3 OR1L6 OR1M1 OR1N1 OR1N2 OR1S2 OR2A1 OR2A2 OR2A5 OR2A7 OR2A9P OR2AG1 OR2AG2 OR2AP1 OR2B11 OR2B2 OR2B6
OR2C1 OR2F1 OR2F2 OR2G3 OR2H2 OR2J2 OR2K2 OR2T8 OR2V1 OR2W3 OR2W5 OR2Y1 OR2Z1 OR3A1 OR3A2 OR3A3 OR4A16 OR4C13 OR4C15 OR4C16 OR4D2 OR4D6 OR4E2 OR4F13P OR4F15
OR4F17 OR4F4 OR4F6 OR4K1 OR4K14 OR4K17 OR4K2 OR4K5 OR4M1 OR4M2 OR4N2 OR4P4 OR4Q3 OR4S1 OR4S2 OR4X1 OR4X2 OR51A7 OR51B4 OR51B5 OR51B6 OR51D1 OR51E1 OR51E2 OR51F1
OR51F2 OR51I1 OR51I2 OR51L1 OR51Q1 OR51S1 OR51T1 OR51V1 OR52A1 OR52B2 OR52B6 OR52D1 OR52E4 OR52E8 OR52H1 OR52I1 OR52I2 OR52J3 OR52K1 OR52K2 OR52L1 OR52M1 OR52N1 OR52N2 OR52W1
OR52Z1 OR56A3 OR56A4 OR56A5 OR56B4 OR5A1 OR5A2 OR5AK4P OR5AN1 OR5AP2 OR5AR1 OR5AU1 OR5B12 OR5B17 OR5B2 OR5B21 OR5C1 OR5D14 OR5D16 OR5D18 OR5E1P OR5H1 OR5H15 OR5K1 OR5K2
OR5K3 OR5K4 OR5L2 OR5M1 OR5M3 OR5P3 OR5T3 OR5V1 OR6B1 OR6B3 OR6C1 OR6C2 OR6C3 OR6C4 OR6C74 OR6C76 OR6K6 OR6P1 OR6T1 OR6W1P OR6X1 OR7A10 OR7C2 OR7E24 OR8B2
OR8B4 OR8B8 OR8D2 OR8H1 OR8H2 OR8H3 OR8J1 OR8K1 OR8S1 OR8U8 OR9A2 OR9A4 OR9G9 OR9I1 OR9Q1 ORAI1 ORAI2 ORC3 ORC4 ORC5 ORC6 ORM1 ORM2 ORMDL1 ORMDL2
OS9 OSBP2 OSBPL10-AS1 OSBPL1A OSBPL2 OSBPL3 OSBPL5 OSBPL6 OSBPL7 OSBPL8 OSBPL9 OSCP1 OSER1 OSER1-DT OSGEP OSGEPL1 OSGEPL1-AS1 OSGIN1 OSM OSMR OSR1 OSR2 OST4 OSTF1 OSTN
OTOA OTOAP1 OTOF OTOG OTOGL OTOL1 OTOP2 OTOP3 OTOS OTP OTUB1 OTUB2 OTUD1 OTUD4 OTUD5 OTUD6A OTUD6B OTUD7A OTUD7B OTULINL OTX1 OTX2-AS1 OVCA2 OVCH2 OVGP1
OVOL1 OVOL3 OVOS2P OXCT1 OXCT2 OXNAD1 OXR1 OXSM P2RX1 P2RX2 P2RX3 P2RX4 P2RX5 P2RX6 P2RX6P P2RY1 P2RY10 P2RY12 P2RY13 P2RY14 P2RY2 P2RY4 P2RY6 P3H1 P3H2
P3H3 P3H4 P4HA3 P4HB P4HTM PA2G4 PA2G4P4 PAAF1 PABIR1 PABIR2 PABIR3 PABPC1 PABPC1L PABPC4 PABPN1 PABPN1L PACRG PACRGL PACS1 PACSIN1 PACSIN3 PADI1 PADI2 PADI3 PADI6
PAF1 PAFAH1B1 PAFAH1B2 PAFAH1B3 PAFAH2 PAGE4 PAH PAICS PAIP1 PAIP2 PAIP2B PAK2 PAK3 PAK5 PAK6 PAK6-AS1 PALD1 PALLD PALM2AKAP2 PALMD PALS1 PALS2 PAM PAM16 PAMR1
PAN3 PANK1 PANK2 PANK3 PANX1 PANX3 PAOX PAPLN PAPOLG PAPPA PAPPA2 PAPSS1 PAPSS2 PAQR3 PAQR4 PAQR5 PAQR6 PAQR8 PARD3 PARD3B PARD6A PARD6B PARD6G PARG PARK7
PARL PARM1 PARN PARP1 PARP10 PARP11 PARP14 PARP16 PARP2 PARP3 PARP6 PARP8 PARP9 PARPBP PARS2 PART1 PARVA PARVB PARVG PASK PATE1 PATE3 PATJ PATL1 PATL2
PATZ1 PAX1 PAX2 PAX3 PAX5 PAX6 PAX6-AS1 PAX7 PAX8 PAX9 PAXBP1 PAXIP1 PBDC1 PBLD PBOV1 PBRM1 PBX1 PBX2 PBX3 PBXIP1 PC PCARE PCAT1 PCBD1 PCBD2
PCBP1 PCBP1-AS1 PCBP2 PCBP3 PCCA PCCA-AS1 PCCB PCDH1 PCDH11X PCDH11Y PCDH12 PCDH15 PCDH17 PCDH19 PCDH20 PCDH7 PCDH8 PCDH9 PCDH9-AS2 PCDH9-AS3 PCDHA1 PCDHA10 PCDHA11 PCDHA12 PCDHA3
PCDHA4 PCDHA5 PCDHA6 PCDHA7 PCDHB1 PCDHB13 PCDHB16 PCDHB17P PCDHB18P PCDHB19P PCDHB3 PCDHB6 PCDHB7 PCDHGA1 PCDHGA12 PCDHGA3 PCDHGA4 PCDHGA8 PCDHGB1 PCDHGB3 PCDHGB4 PCDHGB7 PCDHGC3 PCDHGC4 PCDHGC5
PCED1A PCED1B PCED1B-AS1 PCF11 PCGEM1 PCGF1 PCGF3 PCGF5 PCID2 PCIF1 PCK1 PCK2 PCLO PCM1 PCMTD1 PCMTD2 PCNA PCNA-AS1 PCNP PCNX1 PCNX2 PCNX3 PCNX4 PCOLCE PCOLCE-AS1
PCOLCE2 PCP4 PCP4L1 PCSK1 PCSK2 PCSK5 PCSK6 PCSK7 PCTP PCYOX1 PCYOX1L PCYT1A PCYT1B PDCD11 PDCD1LG2 PDCD2L PDCD4 PDCD4-AS1 PDCD5 PDCD6 PDCD6IP PDCD7 PDCL PDE10A PDE12
PDE1A PDE1B PDE1C PDE2A PDE3A PDE4A PDE4B PDE4D PDE4DIP PDE6B PDE6C PDE6D PDE6H PDE7A PDE7B PDE8A PDE8B PDE9A PDF PDGFA PDGFB PDGFC PDGFD PDGFRA PDGFRB
PDGFRL PDHA1 PDHA2 PDHB PDHX PDIA3 PDIA5 PDIA6 PDIK1L PDK4 PDLIM1 PDLIM2 PDLIM3 PDLIM4 PDLIM7 PDP2 PDPK1 PDPN PDPR PDRG1 PDS5A PDS5B PDSS1 PDSS2 PDX1
PDXDC1 PDXK PDXP PDZD2 PDZD7 PDZD8 PDZK1 PDZRN3 PDZRN4 PEA15 PEAR1 PEBP4 PECR PEF1 PEG10 PEG3 PELI1 PELI2 PELI3 PELO PELP1 PEMT PENK PEPD PER1
PER2 PER3 PERP PES1 PET100 PEX1 PEX11A PEX11B PEX11G PEX12 PEX13 PEX14 PEX16 PEX19 PEX26 PEX3 PEX39 PEX5 PEX5L PEX6 PEX7 PFAS PFDN2 PFDN4 PFDN5
PFDN6 PFKFB1 PFKFB2 PFKFB3 PFKFB4 PFKM PFKP PFN1 PFN2 PFN3 PFN4 PGAM1 PGAM1P5 PGAM2 PGAP1 PGAP2 PGAP3 PGBD2 PGBD4 PGBD5 PGBDF PGBP PGC PGCKA1 PGF
PGGHG PGGT1B PGK1 PGK2 PGLYRP1 PGLYRP3 PGM1 PGM2 PGM2L1 PGM3 PGM5-AS1 PGPEP1 PGPEP1L PGRMC1 PGRMC2 PGS1 PHACTR1 PHACTR2 PHACTR3 PHACTR4 PHAF1 PHAX PHB2 PHC1 PHC2
PHC3 PHETA2 PHF1 PHF12 PHF13 PHF14 PHF19 PHF2 PHF20 PHF20L1 PHF21A PHF24 PHF3 PHF6 PHF7 PHF8 PHGDH PHGR1 PHKA1 PHKA2 PHKA2-AS1 PHKB PHKG2 PHLDB1 PHLDB2
PHLDB3 PHLPP1 PHLPP2 PHOSPHO1 PHOSPHO2 PHOSPHO2-KLHL23 PHOX2B PHPT1 PHRF1 PHTF1 PHYH PHYHD1 PHYHIP PHYHIPL PI15 PI16 PI4K2A PI4KA PI4KB PIANP PIAS2 PIAS3 PIAS4 PICK1 PIERCE1
PIEZO2 PIF1 PIGA PIGC PIGG PIGH PIGK PIGL PIGN PIGO PIGP PIGQ PIGR PIGT PIGU PIGV PIGW PIGY PIH1D1 PIH1D2 PIK3AP1 PIK3C2A PIK3C2B PIK3C2G PIK3C3
PIK3CA PIK3CB PIK3CD PIK3CG PIK3IP1 PIK3R1 PIK3R2 PIK3R4 PIK3R5 PIK3R6 PIKFYVE PILRA PIM1 PIM2 PIMREG PIN1P1 PIN4 PINK1 PINLYP PINX1 PIP PIP4K2A PIP4K2B PIP4K2C PIP5K1A
PIP5K1B PIP5K1C PIP5K1P1 PIP5KL1 PIPOX PIPSL PIR PIRT PISRT1 PITHD1 PITPNA PITPNA-AS1 PITPNB PITPNM1 PITPNM2 PITPNM3 PITRM1 PITX1 PITX2 PIWIL2 PIWIL4 PJA1 PJVK PKD1L1 PKD1L2
PKD1L3 PKD2 PKD2L1 PKD2L2 PKDCC PKDREJ PKHD1 PKIA PKIB PKIG PKLR PKM PKMYT1 PKN1 PKN2 PKNOX1 PKNOX2 PKP1 PKP2 PKP3 PKP4 PLA1A PLA2G12A PLA2G12B PLA2G15
PLA2G1B PLA2G2A PLA2G2E PLA2G2F PLA2G3 PLA2G4A PLA2G4B PLA2G4D PLA2G4E PLA2G6 PLA2G7 PLA2R1 PLAA PLAAT1 PLAAT4 PLAAT5 PLAC4 PLAC8 PLAC9 PLAG1 PLAGL2 PLAT PLAU PLAUR PLB1
PLBD1 PLCB1 PLCB2 PLCB3 PLCB4 PLCD1 PLCD3 PLCD4 PLCE1 PLCE1-AS1 PLCG1 PLCG2 PLCH2 PLCL1 PLCL2 PLCXD2 PLCZ1 PLD1 PLD2 PLD3 PLD5 PLD6 PLEK PLEK2 PLEKHA2
PLEKHA3 PLEKHA4 PLEKHA5 PLEKHA6 PLEKHA7 PLEKHA8 PLEKHB1 PLEKHB2 PLEKHD1 PLEKHF1 PLEKHF2 PLEKHG1 PLEKHG2 PLEKHG3 PLEKHG4 PLEKHG6 PLEKHG7 PLEKHH1 PLEKHH2 PLEKHM1 PLEKHM2 PLEKHM3 PLEKHN1 PLEKHO1 PLEKHO2
PLEKHS1 PLG PLGRKT PLIN1 PLIN5 PLK1 PLK2 PLK3 PLK5 PLN PLOD1 PLOD2 PLOD3 PLP1 PLP2 PLPBP PLPP4 PLPP5 PLPP7 PLPPR1 PLPPR4 PLPPR5 PLRG1 PLS1 PLS3
PLSCR1 PLSCR2 PLSCR3 PLSCR4 PLSCR5 PLTP PLXNA1 PLXNA2 PLXNA3 PLXNA4 PLXNB1 PLXNB3 PLXNC1 PLXND1 PM20D1 PM20D2 PMEL PMEPA1 PMFBP1 PML PMM1 PMM2 PMP22 PMPCA PMPCB
PMS1 PMS2 PMS2P4 PMVK PNCK PNISR PNKD PNLDC1 PNLIP PNLIPRP1 PNLIPRP2 PNLIPRP3 PNMA1 PNMA2 PNMT PNN PNO1 PNP PNPLA1 PNPLA5 PNPLA6 PNPLA8 PNPO POC1A POC5
PODN PODNL1 PODXL PODXL2 POF1B POFUT1 POFUT2 POFUT3 POFUT4 POGK POGLUT1 POGLUT2 POGZ POLA1 POLA2 POLD3 POLD4 POLE POLE2 POLE4 POLG POLG2 POLH POLI POLK
POLL POLM POLN POLQ POLR1A POLR1B POLR1C POLR1D POLR1E POLR1G POLR2H POLR2I POLR2J POLR2M POLR3C POLR3D POLR3F POLR3G POLR3GL POLR3H POLR3K POLRMT POM121 POM121C POMC
POMGNT1 POMT1 PON2 PON3 POP1 POP4 POP5 POPDC1 POPDC3 POR PORCN POSTN POT1 POU1F1 POU2AF1 POU2F1 POU2F2 POU2F3 POU3F1 POU3F2 POU3F3 POU3F4 POU4F2 POU4F3 POU5F1
POU5F1B POU5F1P3 POU5F2 POU6F2 POU6F2-AS1 PP2D1 PPA1 PPA2 PPAN PPAN-P2RY11 PPARA PPARD PPARG PPARGC1A PPARGC1B PPBP PPCDC PPDPFL PPEF1 PPEF2 PPFIA1 PPFIA2 PPFIA3 PPFIA4 PPFIBP1
PPFIBP2 PPHLN1 PPIA PPIB PPIC PPID PPIE PPIEL PPIF PPIL1 PPIL2 PPIL4 PPIL6 PPIP5K1 PPIP5K2 PPM1A PPM1B PPM1D PPM1E PPM1F PPM1G PPM1H PPM1J PPM1K PPM1L
PPM1M PPM1N PPME1 PPOX PPP1R11 PPP1R12B PPP1R12C PPP1R13B PPP1R13B-DT PPP1R13L PPP1R14B PPP1R14C PPP1R14D PPP1R15B PPP1R16B PPP1R17 PPP1R1A PPP1R1B PPP1R1C PPP1R2 PPP1R21 PPP1R27 PPP1R2C PPP1R36 PPP1R37
PPP1R3B PPP1R3C PPP1R3D PPP1R3F PPP1R3G PPP1R42 PPP1R7 PPP1R8 PPP1R9A PPP1R9B PPP2CB PPP2R1A PPP2R1B PPP2R2A PPP2R2B PPP2R2B-IT1 PPP2R2C PPP2R2D PPP2R3A PPP2R3C PPP2R5A PPP2R5B PPP2R5C PPP2R5D PPP2R5E
PPP3CA PPP3CA-DT PPP3CB PPP3CC PPP3R1 PPP4C PPP4R1L PPP4R2 PPP4R4 PPP5C PPP5D1P PPP6C PPP6R2 PPP6R3 PPRC1 PPT2 PPT2-EGFL8 PPTC7 PPWD1 PPY PRADC1 PRAM1 PRAME PRAMEF12 PRAP1
PRC1 PRCC PRCD PRCP PRDM1 PRDM10 PRDM10-DT PRDM11 PRDM12 PRDM13 PRDM14 PRDM15 PRDM16 PRDM2 PRDM4 PRDM5 PRDM6 PRDM7 PRDM8 PRDX2 PRDX4 PRDX5 PRDX6 PRELID1 PRELID2
PRELP PREPL PREX1 PREX2 PRG2 PRG3 PRG4 PRICKLE1 PRICKLE2-AS1 PRICKLE2-AS2 PRICKLE2-AS3 PRICKLE3 PRICKLE4 PRIM2 PRIMA1 PRKAA1 PRKAA2 PRKAB2 PRKACA PRKACB PRKAG1 PRKAG2 PRKAG2-AS1 PRKAG3 PRKAR1A
PRKAR1B PRKAR2B PRKCA PRKCD PRKCE PRKCG PRKCH PRKCI PRKCQ-AS1 PRKCSH PRKCZ PRKD1 PRKD2 PRKD3 PRKDC PRKG1 PRKG2 PRKN PRKRIP1 PRL PRLH PRLHR PRLR PRM3 PRMT1
PRMT2 PRMT2IP PRMT6 PRMT7 PRMT8 PRND PRNP PRNT PROB1 PROC PROCR PRODH PROK1 PROK2 PROKR1 PROKR2 PROM1 PROM2 PROP1 PRORP PROSER2-AS1 PROX1 PROZ PRP4K PRPF18
PRPF19 PRPF3 PRPF31 PRPF38A PRPF38B PRPF39 PRPF4 PRPF40A PRPF40B PRPF6 PRPS1 PRPS1L1 PRPS2 PRPSAP1 PRPSAP2 PRR11 PRR13 PRR14 PRR14L PRR15 PRR15L PRR16 PRR19 PRR4 PRR5
PRR5-ARHGAP8 PRR5L PRR7 PRR7-AS1 PRR9 PRRC1 PRRC2A PRRC2B PRRC2C PRRG1 PRRG3 PRRG4 PRRT1 PRRT2 PRRT3 PRRT4 PRRX1 PRRX2 PRSS1 PRSS16 PRSS21 PRSS22 PRSS23 PRSS3 PRSS35
PRSS36 PRSS37 PRSS3P2 PRSS41 PRSS45P PRSS46P PRSS53 PRSS54 PRSS55 PRSS56 PRSS58 PRSS8 PRTFDC1 PRTG PRUNE1 PRUNE2 PRXL2A PRXL2C PSAP PSAT1 PSCA PSD PSD2 PSD3 PSD4
PSEN1 PSEN2 PSENEN PSKH1 PSKH2 PSMA1 PSMA2 PSMA3 PSMA3-AS1 PSMA4 PSMA6 PSMB1 PSMB10 PSMB11 PSMB2 PSMB3 PSMB5 PSMB6 PSMB7 PSMB8 PSMB9 PSMC1 PSMC3 PSMC4 PSMC5
PSMC6 PSMD12 PSMD14 PSMD2 PSMD3 PSMD4 PSMD6 PSMD6-AS2 PSMD8 PSMD9 PSME1 PSME2 PSME3 PSME3IP1 PSMF1 PSMG1 PSMG2 PSORS1C1 PSORS1C3 PSPC1 PSPH PSPN PSTPIP1 PTBP1 PTBP2
PTBP3 PTCD3 PTCH1 PTCH2 PTCHD1 PTCHD4 PTCRA PTDSS1 PTER PTF1A PTGDR PTGDR2 PTGDS PTGER1 PTGER2 PTGER3 PTGER4 PTGES3 PTGES3L-AARSD1 PTGFR PTGFRN PTGIR PTGIS PTGS1 PTH1R
PTH2 PTH2R PTHLH PTK2 PTK2B PTK7 PTMA PTMS PTN PTOV1 PTOV1-AS1 PTP4A1 PTP4A3 PTPA PTPDC1 PTPMT1 PTPN1 PTPN11 PTPN12 PTPN13 PTPN14 PTPN2 PTPN21 PTPN23 PTPN3
PTPN4 PTPN6 PTPN7 PTPRA PTPRB PTPRC PTPRD PTPRE PTPRF PTPRG PTPRG-AS1 PTPRJ PTPRK PTPRM PTPRO PTPRQ PTPRR PTPRS PTPRU PTPRVP PTPRZ1 PTRHD1 PTTG1IP PTTG2 PTX3
PTX4 PUM1 PUM3 PURB PURG PUS1 PUS3 PUS7 PVALB PVT1 PWP1 PWWP2A PWWP3B PXDC1 PXDN PXDNL PXK PXN PXN-AS1 PYDC1 PYGB PYGL PYGM PYGO1 PYGO2
PYROXD2 PYY PZP QARS QDPR QKI QNG1 QPCT QPCTL QRFP QRFPR QRICH2 QSER1 QSOX1 QSOX2 QTGAL QTMAN QTRT2 R3HCC1 R3HCC1L R3HDM1 R3HDM2 RAB10 RAB11A RAB11B
RAB11FIP1 RAB11FIP3 RAB11FIP4 RAB11FIP5 RAB18 RAB19 RAB20 RAB21 RAB22A RAB23 RAB24 RAB25 RAB27B RAB28 RAB2A RAB30 RAB31 RAB32 RAB33A RAB33B RAB34 RAB36 RAB37 RAB38 RAB39A
RAB39B RAB3B RAB3C RAB3GAP1 RAB3GAP2 RAB3IL1 RAB3IP RAB40B RAB41 RAB42 RAB44 RAB4A RAB4B RAB4B-EGLN2 RAB5B RAB6A RAB6B RAB7A RAB8A RAB8B RAB9A RAB9B RABAC1 RABEP1 RABEPK
RABGAP1 RABGAP1L RABGEF1 RABGGTA RABGGTB RABL2B RABL6 RAC1 RAC2 RAC3 RACGAP1 RAD17 RAD21-AS1 RAD21L1 RAD23A RAD23B RAD50 RAD51 RAD51AP1 RAD51AP2 RAD51B RAD51C RAD51D RAD52 RAD54B
RAD54L RAD54L2 RAD9A RAD9B RADX RAET1E RAET1G RAET1K RAG1 RAI1 RAI14 RAI2 RALA RALB RALBP1 RALGAPA1 RALGAPA2 RALGAPB RALGDS RALGPS1 RALY RALYL RAMAC RAMP1 RAMP2
RAN RANBP1 RANBP10 RANBP17 RANBP6 RAP1A RAP1B RAP1GAP RAP1GAP2 RAP1GDS1 RAP2B RAPGEF1 RAPGEF2 RAPGEF3 RAPGEF4 RAPGEF5 RAPGEF6 RAPGEFL1 RAPH1 RARA RARB RARG RARRES1 RARRES2 RARS1
RARS2 RASA2 RASA3 RASA4 RASA4B RASAL1 RASAL2 RASAL3 RASD2 RASEF RASGEF1A RASGEF1B RASGRF1 RASGRF2 RASGRP1 RASGRP2 RASGRP3 RASIP1 RASL10B RASL11A RASL11B RASL12 RASSF1 RASSF10 RASSF3
RASSF4 RASSF5 RASSF6 RASSF7 RASSF8 RASSF8-AS1 RAVER1 RAVER2 RAX RB1 RB1-DT RBAK RBBP5 RBBP6 RBBP7 RBBP9 RBCK1 RBFOX1 RBFOX3 RBIS RBKS RBL1 RBM10 RBM11 RBM12B
RBM14 RBM14-RBM4 RBM15 RBM15B RBM17 RBM19 RBM20 RBM22 RBM23 RBM24 RBM26 RBM26-AS1 RBM27 RBM28 RBM3 RBM33 RBM34 RBM41 RBM44 RBM45 RBM46 RBM47 RBM48 RBM5 RBM6
RBM8A RBMS1 RBMS2 RBMS3 RBMX RBMX2 RBMXL1 RBP1 RBP2 RBP3 RBP4 RBP5 RBPJ RBPMS RBPMS2 RBSN RBX1 RC3H1 RC3H2 RCAN1 RCAN3 RCAN3AS RCBTB2 RCC1 RCCD1
RCE1 RCL1 RCN1 RCOR1 RCOR3 RCSD1 RCVRN RD3 RD3L RDH10 RDH13 RDH14 RDH16 RDH5 RDM1 RDX REC8 RECK RECQL5 REDIC1 REEP2 REEP4 RELCH RESF1 RETREG2
REXO6P RHEX RIDA RIGI RIMOC1 RIOX1 RIOX2 RIPOR1 RIPOR2 RIPOR3 RLIG1 RMP64 RRM2 RTL8B RTRAF RUBCN RUMY2 RUMY4 RUSF1 S1PR3 SACK1A SACK1B SACK1C SACK1E SACK1F
SACK1G SACK1H SAMTOR SAXO4 SAXO6 SCP2D1-AS1 SELENOI SEPTIN4 SERTAD4BP SERTM2 SHISAL2A SHISAL2B SHLD2 SHOC1 SHTN1 SIRAL1 SIRAL2 SLC19A4P SLC49A4 SLC60A1 SLC66A1LP SLC67A2 SLC71A1 SLF1 SLF2
SLIRP-OT1 SNCAIP-AS3 SNHG14 SNORD138 SNU13 SOFU1 SPACA9 SPATA31F1 SPATA31F2P SPATA31H1 SPATA46 SPEM2 SPINDOC SPMAP1 SPMIP2 SPMIP5 SPMIP6 SPMIP7 SPOUT1 SRARP STMP1 STPG3 STPG4 STUM STYXL2
SUGT1P4-STRA6LP-CCDC180 SWINGN TAFA1 TAFA3 TAFA4 TAFA5 TAMALIN TASL TASOR TASOR2 TEDC1 TEDC2 TENT4A TENT4B TENT5A TENT5C TENT5D TEPSIN TERB1 TERB2 TESMIN TEX47 TEX55 TEX56P THAP12
TIMCC TLCD3A TLE5 TMEM131L TMEM132E-DT TMEM250 TMEM266 TMEM268 TMEM273 TMEM8B TMEM94 TMT1A TOGARAM1 TOGARAM2 TOP6BL TRAPPC14 TRIR TRMO TRMT9B TSLIG2 TSPOAP1-AS1 UQCC6 UTP4 VCF1 VIRMA
VPS35L VPS50 VSIR VXN WASHC2A WASHC2C WASHC4 WASHC5 WDR97 WHRN XTBD1 YJU2 YJU2B YWHAH-AS1 ZBED11 ZC3H11D ZNF22-AS1 ZNF407-AS1 ZNF875 ZNG1A ZNG1C ZNG1F ZSWIM9
